N Reduction iModulon
Escherichia coli K-12 MG1655, iModulonDB, dataset precise1k

Regulator: FlhDC and ModE and NarP and NarL and Fnr
Function: Electron transfer via nitrate reductases (periplasmic and A), cytochrome c
Category: Uncharacterized
Overlap with the known regulon: precision 62%, recall 100%
Method: independent component analysis of an RNA expression compendium
Expression variance explained: 0.50%

Member genes:
- narH (b1225): nitrate reductase A subunit beta [Energy production and conversion]
- narJ (b1226): nitrate reductase 1 molybdenum cofactor assembly chaperone [Energy production and conversion]
- narI (b1227): nitrate reductase A subunit gamma [Energy production and conversion]
- ccmH (b2194): holocytochrome c synthetase - thiol:disulfide oxidoreductase CcmH [Inorganic ion transport and metabolism]
- ccmG (b2195): holocytochrome c synthetase - thiol:disulfide oxidoreductase CcmG [Post-translational modification, protein turnover,and chaperones]
- ccmF (b2196): holocytochrome c synthetase membrane subunit CcmF [Post-translational modification, protein turnover,and chaperones]
- ccmE (b2197): periplasmic heme chaperone [Post-translational modification, protein turnover,and chaperones]
- ccmD (b2198): heme trafficking system membrane protein CcmD [Intracellular trafficking, secretion, and vesicular transport]
- ccmC (b2199): heme trafficking system membrane protein CcmC [Intracellular trafficking, secretion, and vesicular transport]
- ccmB (b2200): heme trafficking system membrane protein CcmB [Post-translational modification, protein turnover,and chaperones]
- ccmA (b2201): heme trafficking system ATP-binding protein [Post-translational modification, protein turnover,and chaperones]
- napC (b2202): periplasmic nitrate reductase cytochrome c protein [Energy production and conversion]
- napB (b2203): periplasmic nitrate reductase cytochrome c550 protein [Energy production and conversion]
- napH (b2204): ferredoxin-type protein NapH [Energy production and conversion]
- napG (b2205): ferredoxin-type protein NapG [Energy production and conversion]
- napA (b2206): periplasmic nitrate reductase subunit NapA [Energy production and conversion]
- napD (b2207): NapA signal peptide-binding chaperone NapD [Inorganic ion transport and metabolism]
- napF (b2208): ferredoxin-type protein [Energy production and conversion]
- nirD (b3366): nitrite reductase subunit NirD [Inorganic ion transport and metabolism]
- nirC (b3367): nitrite transporter NirC [Inorganic ion transport and metabolism]
- nrfA (b4070): cytochrome c552 nitrite reductase [Energy production and conversion]
- nrfB (b4071): periplasmic nitrite reductase penta-heme c-type cytochrome [Energy production and conversion]
- nrfC (b4072): putative menaquinol-cytochrome c reductase 4Fe-4S subunit [Energy production and conversion]
- nrfD (b4073): putative menaquinol-cytochrome c reductase subunit NrfD [Inorganic ion transport and metabolism]
